NPIPB13 (Homo sapiens): relations recorded in curated interaction databases

NPIPB13 interacts with TP53 (BioGRID) [PMID 20308539]; TP63 (BioGRID) [PMID 20308539]; TP73 (BioGRID) [PMID 20308539].